Gene list: MCF7 Cytosol C1 30609389
Species: Homo sapiens
Database: Enrichr library SubCell BarCode
Set type: proteins located in a subcellular compartment
Resource: http://www.subcellbarcode.org/

Genes (332):
TBC1D17, MAP4K2, PAIP2B, DDHD1, FBXL15, KLHL9, ATP6V1A, TBC1D9B, PSMD12, DTYMK, MTMR3, SNX2, NEK4, MAP2K4, SKIC3, TSG101, GPRASP2, VPS33A, ZNF395, SPART, PSMD14, CDC42EP5, PSMC4, PSMD3, HEATR5A,
COL1A1, LYPLA1, PAIP2, TRPC4AP, MYCN, TPD52, KHNYN, MAP2K5, USP40, LPIN2, PLEKHG2, AP1S1, ASAP3, BLTP3A, PDE7A, RALGPS2, MCC, NRBP2, PPP2R5E, FOCAD, SESN1, ANAPC13, BIN3, DERA, R3HCC1,
AGT, ASAP1, ABTB1, NBEA, KIF1B, ACTR3, ELMO3, WDR62, NAXE, ACTR1A, AP1G2, PSME4, DMXL1, KATNA1, EFHD2, DGKZ, PRKX, ZFYVE1, ATP6V1C1, PSMB5, BCAR3, PRKAG1, MAP2K6, HAUS6, PSMA3,
PTGR2, PPP2R5A, TEPSIN, RWDD2A, LINGO1, AP4E1, DMXL2, KIF13A, RIOK2, ARL6, USP32, CCT5, GPATCH2, ARHGEF37, TSC2, ACTR2, TXNL4B, ZSWIM8, LPIN1, MAST2, SOX3, STARD13, CCT4, PTPN23, PARVB,
IFT88, SNX5, ARAP3, DYNC2I2, DSTYK, TANGO6, PDCD10, TF, PSMD7, HPS5, CEP44, TBC1D7, CCT3, INPP5F, AMN1, LTF, PSMB2, PKN2, UBE2W, HERC1, CAMK1, MTMR9, PRKD1, LYPLAL1, DYNLT3,
TRIM26, GSTZ1, CAMKMT, WDR6, LSM1, LRRC40, BTBD10, RAB28, WIPI2, ELAC1, PTK2, CUL9, MAP3K5, PSMA6, FTSJ1, WDR41, AP1M1, ZZEF1, TUBGCP6, MTMR7, SNX1, POLR2M, PRKCI, TUBGCP5, EEF2KMT,
SYAP1, AGTPBP1, GYG2, TTI1, DYNC1LI1, MYD88, TOLLIP, AP3D1, NSUN6, PRKAA1, PPM1H, MTSS2, TUBGCP2, AP3S1, ABR, FERMT1, DYNLT1, DOCK1, MZT2B, PICK1, EIF2B2, AVEN, RTKN, ATP6V1E1, RAF1,
GRB14, CNKSR1, ZYG11B, FBXO42, SNUPN, NEK1, DLGAP4, IPO9, PLIN3, KSR1, ENDOV, EID2, ARFGEF3, BIRC6, SNF8, SYK, TRAPPC4, IFT80, STK3, TICAM1, TRIO, MEX3D, UBR4, AP3B1, STAT3,
ICA1, WDR37, FBXW8, ARPC5L, NIBAN1, PSMB3, TYW2, ANKRD28, NCKIPSD, CCT6A, PSMD13, DOP1A, DYNC1H1, ASAP2, KIAA0930, TTF2, CEP15, NAPB, MTMR14, ULK3, ALS2, LAP3, RIPOR1, BCR, TRAPPC2L,
HAUS4, TYMP, ANKMY2, PHKB, ARPC2, PSMB4, SHQ1, HMGCLL1, DDHD2, PTK2B, ALDH9A1, IFT56, PSMD11, PSMD2, AP1M2, HPS6, NKIRAS1, IKBKE, AP1G1, DOP1B, CLASP2, PSMC5, KIF13B, HERC4, WWC2,
CCT8, SASS6, FRYL, AFG2B, SKIC2, CUL7, TCP1, SNAP29, IDNK, NEK3, ANXA7, PSMC2, SCYL1, PPP2R2D, HECTD3, FAM89B, RFESD, TTC12, RABGAP1, PSMB7, RICTOR, UBE2Q1, SEC23IP, CCT2, TRAPPC3,
RAB3IL1, ZNHIT2, ATOSA, BAX, APPL1, ROGDI, ANKRD44, TUBG1, EPG5, SNX6, PSMD8, MADD, PSMA4, PHKG2, PSMD1, ARHGEF5, RNF141, HAUS3, USP21, HPS3, ARPC1B, MTM1, AVL9, METTL21A, DNAJC21,
TELO2, PHKA2, KLHL26, PRKD2, EIF2B1, MTMR6, AFG2A, DNMBP, CAMK2D, ABTB3, KCMF1, NEDD9, OSBP, PSMC3, WDFY3, UBE2D2, ALOX15, AP3M1, USP45, SPC25, IFT81, CTIF, CASKIN2, KATNB1, PACS2,
URGCP, TTI2, TARBP1, MAGED2, ELMO2, TUBGCP4, RNF214
